Organism: Mus musculus
Source: MSigDB 2026.2.Mm, Mammalian Phenotype Ontology

Members (15):
Tmub1, Gpr45, Npas2, Prnp, Upf3b, Fos, Meis1, Clock, Fgf2, Cacna1b, Frrs1l, Npy2r, Sik3, Vamp2, Cacna1g

Gene list: MP_ABNORMAL_SLEEP_DURATION
any anomaly in the amount of time spent asleep in a defined period of time
Exact source: MP:0021198
